Phenotype: lethal (part 15 of 15)
Species: Drosophila melanogaster
Database: FlyBase phenotype annotations (phenotypic class, or the anatomical structure affected)
Description: A phenotype of a population that is the death of all animals in that population at some stage or stages prior to becoming a mature adult, where mature is defined as after adult stage A3 (FBdv:00006012).
Identifier: FBcv:0000351
Parent terms: is a increased mortality during development
Child terms with annotated genes: lethal - all die before end of P-stage (2703)
Aspect: phenotypic class
Further genes annotated only to more specific terms: 1184

Genes whose perturbation gives this phenotype, continued:
- l(3)S063218: l(3)S063218<S063218> (recessive) PMID:9409831
- nec: nec<10> (recessive) PMID:8224812; nec<7> (recessive) PMID:8224812; nec<2> (recessive) PMID:11063688; 11 more
- l(2)SH0660: l(2)SH0660<SH0660> (recessive)
- Sym: Sym<619> PMID:25493544; Sym<441> PMID:25493544
- PPO1: PPO1<Bc> (recessive)
- Mhc: Mhc<D41> (recessive) PMID:10085296; Mhc<YD0783> (recessive); Mhc<S1> (recessive) PMID:15051736; 24 more
- mit(1)10 (mitotic 10): mit(1)10<1> (heat sensitive) PMID:3928429
- l(2)SH0114: l(2)SH0114<SH0114> (recessive)
- ago: ago<EY01092>; ago<Δ3-7> PMID:23459416
- puc (puckered): puc<1> PMID:1901816; puc<E69-S> (recessive) PMID:15363413; puc<B48R23> (recessive) PMID:9472024; 18 more
- l(3)00836: l(3)00836<00836> (recessive); l(3)00836<00836> (recessive) PMID:10471706
- MESK2: MESK2<k01202> (recessive) PMID:9491068; MESK2<k00119> (recessive) PMID:9491068; MESK2<k16315> (recessive) PMID:9491068; 7 more
- l(2)SH2079: l(2)SH2079<SH2079> (recessive)
- mop: mop<sfv3> (recessive) PMID:21571226; mop<sfv11> (recessive) PMID:21571226
- mEFG1 (mitochondrial translation elongation factor G 1): mEFG1<27Ea-6> (recessive) PMID:2108904; mEFG1<27Ea-5> (recessive) PMID:2108904; mEFG1<27Cb-2> (recessive) PMID:2108904; 7 more
- lncRNA:roX1: lncRNA:roX1<MB710> PMID:18793722
- arm: arm<MI08675-TG4.1> PMID:29565247; arm<1> (germline clone) PMID:15024404; arm<043A01> (germline clone) PMID:15024404; 11 more
- l(3)96Fe: l(3)96Fe<1> (recessive) PMID:1427039
- Pdxk: Pdxk<1> PMID:24651653
- l(3)rI165: l(3)rI165<rI165> (recessive) PMID:8798144
- Su(var)3-8: Su(var)3-8<2> (recessive, heat sensitive); Su(var)3-8<unspecified> (recessive) PMID:2505058; Su(var)3-8<1> (recessive)
- l(4)102CDl (lethal (4) 102CDl): l(4)102CDl<1> (recessive) PMID:14170379; l(4)102CDl<1> (recessive) PMID:5569209
- l(2)SH1228: l(2)SH1228<SH1228> (recessive)
- CG10939: CG10939<06373> (recessive) PMID:10471706; CG10939<06373> (recessive) PMID:20215404; CG10939<06373> (recessive)
- l(3)s2714: l(3)s2714<s2714> (recessive)
- l(3)88Ac: l(3)88Ac<Z49> (recessive, heat sensitive) PMID:1516820; l(3)88Ac<Z25> (recessive) PMID:1516820; l(3)88Ac<Z12> (recessive) PMID:1516820; 1 more
- l(1)10Fe: l(1)10Fe<8> (germline clone, neurogenic phenotype, recessive, rescuable maternal effect) PMID:2499512; l(1)10Fe<8> (germline clone, recessive, rescuable maternal effect) PMID:2499512
- l(2)60A-N (lethal (2) 60A-N): l(2)60A-N<ac5> (recessive); l(2)60A-N<Ac-3> (recessive)
- l(2)SH0212: l(2)SH0212<SH0212> (recessive)
- l(2)SH2258: l(2)SH2258<SH2258> (recessive)
- l(3)S023941c: l(3)S023941c<S023941c> (recessive)
- Orc1: Orc1<hs.PA> PMID:10228158
- l(1)C (lethal (1) C): l(1)C<1>
- spi: spi<01068> (recessive) PMID:10471706; spi<01068> (recessive); spi<k05808> (recessive); 8 more
- l(2)k06021: l(2)k06021<k06021> (recessive) PMID:9491068
- l(2)k07315: l(2)k07315<k07315> (recessive)
- l(1)G0173: l(1)G0173<G0173> (recessive)
- l(2)SH0694: l(2)SH0694<SH0694> (recessive)
- Scm: Scm<D1> (recessive) PMID:9755199; Scm<D1> (recessive) PMID:2511424; Scm<K4> PMID:23139817; 15 more
- spd-2: spd-2<G20143> (maternal effect)
- msl-3: msl-3<1> (male, recessive); msl-3<unspecified> (male, recessive) PMID:9215896; msl-3<3> (male, recessive); 4 more
- Cul1: Cul1<k01207> (recessive) PMID:10471706; Cul1<k01207> (recessive)
- sinu: sinu<06524> (recessive) PMID:10471706; sinu<06524> (recessive) PMID:9584098
- l(2)SH1124: l(2)SH1124<SH1124> (recessive)
- l(2)k10914 (lethal (2) k10914): l(2)k10914<k10914> (recessive) PMID:10471706; l(2)k10914<k10914> (recessive)
- l(2)SH0227: l(2)SH0227<SH0227> (recessive)
- Psc: Psc<e25> (recessive) PMID:7635282; Psc<h30> (recessive) PMID:7635282; Psc<k07804> (recessive); 7 more
- l(2)SH0718: l(2)SH0718<SH0718> (recessive)
- l(2)SH0486: l(2)SH0486<SH0486> (recessive)
- l(2)NC12: l(2)NC12<NC12> (recessive)
- l(2)SH0467: l(2)SH0467<SH0467> (recessive)
- Prat: Prat<48A53> (recessive) PMID:8150282
- l(2)k03117: l(2)k03117<k03117> (recessive) PMID:9491068
- l(2)38De: l(2)38De<48> (recessive) PMID:9649534; l(2)38De<45> (recessive) PMID:9649534
- l(2)31Bc: l(2)31Bc<unspecified> (recessive) PMID:8514131
- lt: lt<X84> PMID:2111263; lt<IR1> (recessive) PMID:9223313; lt<21> (recessive) PMID:2166700; 7 more
- l(2)SH1594: l(2)SH1594<SH1594> (recessive)
- l(3)S074103 (lethal (3) S074103): l(3)S074103<S074103> (recessive); l(3)S074103<S074103> (recessive) PMID:9409831
- l(1)G0228: l(1)G0228<G0228> (pharate adult stage); l(1)G0228<G0228> (pupal stage); l(1)G0228<G0228> (recessive)
- Xe7: Xe7<CB05610> PMID:17194782; Xe7<02248> (recessive) PMID:10471706; Xe7<02248> (recessive)
- l(3)S019203: l(3)S019203<S114513b> (recessive); l(3)S019203<S123213> (recessive); l(3)S019203<S141715> (recessive); 13 more
- l(2)SH1916: l(2)SH1916<SH1916> (recessive)
- hts: hts<00634> (recessive); hts<k14523> (recessive); hts<k06121> (recessive); 1 more
- Abd-B::Dfd: Abd-B::Dfd<ΔA.hs> (heat sensitive) PMID:8625844; Abd-B::Dfd<ΔC.hs> (heat sensitive) PMID:8625844; Abd-B::Dfd<ΔAC.hs> (heat sensitive) PMID:8625844; 1 more
- l(2)31Ej: l(2)31Ej<unspecified> (recessive) PMID:8514131
- E(gl)3D (Enhancer of glass 3D): E(gl)3D<SCG1> (recessive) PMID:8846898; E(gl)3D<SC1> (recessive) PMID:8846898
- orb2: orb2<ΔBGFP> PMID:23083740; orb2<ΔQΔBGFP> PMID:23083740; orb2<Δ> PMID:17965711; 1 more
- CG7857: Otud6<null> PMID:39127721
- l(2)SH0567: l(2)SH0567<SH0567> (recessive)
- fs(1)M17 (female sterile (1) M17): fs(1)M17<1> (maternal effect)
- l(2)SH0319: l(2)SH0319<SH0319> (recessive)
- CG3719 (uncharacterized protein): CG3719<PG118> (recessive) PMID:11744370
- ER3-5: ER3-5<XE-2335> (recessive) PMID:8722784; ER3-5<XE-2617> (recessive) PMID:8722784
- Girdin: Girdin<1> PMID:25968313; Girdin<2> PMID:25968313
- l(2)40Ff: l(2)40Ff<3> PMID:6428976; l(2)40Ff<1> PMID:6428976; l(2)40Ff<IR32> (recessive) PMID:9223313; 1 more
- l(2)22Aj: l(2)22Aj<M105> (recessive)
- cype: cype<03771> (recessive) PMID:10471706; cype<03771> (dominant, embryonic stage, maternal effect); cype<03771> (embryonic stage, recessive)
- l(2)42Cc: l(2)42Cc<1AB> (recessive)
- l(1)L4: l(1)L4<1> (recessive)
- l(1)48: l(1)48<MR> (recessive) PMID:6815525
- RpL10Ab: RpL10Ab<CB02653> PMID:17194782
- l(1)HM32: l(1)HM32<HM32> (recessive) PMID:6408464
- Pss: Pss<W4> (recessive) PMID:10581285; Pss<Y3> (recessive) PMID:10581285; Pss<Y6> (recessive) PMID:10581285; 5 more
- l(1)2Fc: l(1)2Fc<7> (recessive); l(1)2Fc<7> (recessive) PMID:813108; l(1)2Fc<4>; 15 more
- l(1)2Ce (lethal (1) 2Ce): l(1)2Ce<3> (recessive) PMID:2169594; l(1)2Ce<3> (recessive) PMID:3928431; l(1)2Ce<1> (recessive) PMID:2169594; 1 more
- l(2)SH2036: l(2)SH2036<SH2036> (recessive)
- l(1)MZ19: l(1)MZ19<1> (recessive)
- ATPsynbeta: ATPsynβ<C> PMID:39804955
- msl-1: msl-1<Z5823> (male, recessive) PMID:15166148; msl-1<kmB> (male, recessive); msl-1<FN.hs.Tag:FLAG> (male limited) PMID:10619853; 18 more
- l(3)S028401: l(3)S028401<S028401> (recessive) PMID:9409831
- tsl: tsl<2> (maternal effect, heat sensitive); tsl<R25> (maternal effect) PMID:8107870; tsl<R2> (maternal effect) PMID:8107870; 2 more
- Roa: Roa<SCG1> (recessive) PMID:8846898
- l(3)S050407b: l(3)S050407b<S050407b> (recessive)
- l(2)k11241: l(2)k11241<k11241> (recessive)
- Alg3: Alg3<tid1> (recessive); Alg3<tid3> (recessive); Alg3<tid2> (recessive); 2 more
- l(3)S126014: l(3)S126014<S126014> (recessive)
- l(1)91-2: l(1)91-2<MR> (recessive) PMID:6815525
- l(2)SH0619: l(2)SH0619<SH0619> (recessive)
- l(2)SH2167: l(2)SH2167<SH2167> (recessive)
- l(2)SH0719: l(2)SH0719<SH0719> (recessive)
- NFAT: NFAT<PG128> (recessive) PMID:11744370; NFAT<PG58> (recessive) PMID:11744370
- l(2)k09617: l(2)k09617<k09617> (recessive)
- nanos: nanos<bcd.3UTR> (dominant, maternal effect) PMID:7743918; nanos<ΔTCE> (dominant, maternal effect) PMID:8895662; nanos<bcd.3UTR> (dominant, maternal effect) PMID:1423595; 10 more
- l(3)S054516: l(3)S054516<S054516> (pupal stage, recessive); l(3)S054516<S054516> (larval stage, recessive)
- l(2)38EFb: l(2)38EFb<8> (recessive) PMID:9649534
- l(3)66EFj: l(3)66EFj<L27> (recessive)
- Rca1: Rca1<03300> (recessive) PMID:10471706
- Su(var)2-10: Su(var)2-10<5bb> (recessive) PMID:10095110; Su(var)2-10<03697> (recessive) PMID:11390354; Su(var)2-10<1bb> (recessive) PMID:10095110; 3 more
- l(1)ESHS32: l(1)ESHS32<1> (recessive) PMID:3923338; l(1)ESHS32<2> (recessive) PMID:3923338; l(1)ESHS32<3> (recessive) PMID:3923338
- nst (nesthocker): nst<16923> PMID:22375049
- aqz: aqz<CB03335> PMID:17194782; aqz<CB03335> (recessive) PMID:29942698; aqz<1> (recessive) PMID:29942698
- l(2)SH0862: l(2)SH0862<SH0862> (recessive)
- TppII: TppII<k14301> (recessive)
- Akap200: Akap200<PBss> (recessive) PMID:15342518
- l(3)S062516b: l(3)S062516b<S062516b> (recessive) PMID:9409831
- l(2)SH2193: l(2)SH2193<SH2193> (recessive)
- lap: lap<sd-3> (pupal stage, recessive) PMID:14504225; lap<sd-3> (larval stage, recessive) PMID:14504225; lap<1> (recessive) PMID:10471706; 1 more
- TER94: TER94<K2A.UAS> (larval stage) PMID:21304887; TER94<K2A.UAS> (P-stage) PMID:21304887; TER94<P134L.sfGFP> (recessive) PMID:34160014; 15 more
- l(3)S013904: l(3)S013904<S013904> (recessive) PMID:9409831
- CE3-1: CE3-1<unspecified> (recessive) PMID:12019233
- l(1)I33d25: l(1)I33d25<1>
- l(2)k03105: l(2)k03105<k03105> (recessive)
- l(2)k07237: l(2)k07237<k07237> (recessive) PMID:10471706; l(2)k07237<k07237> (recessive)
- l(2)SH0661: l(2)SH0661<SH0661> (recessive)
- l(2)NC83: l(2)NC83<NC83> (recessive)
- l(2)SH1141: l(2)SH1141<SH1141> (recessive)
- l(1)MZ9 (lethal (1) MZ9): l(1)MZ9<1> (recessive)
- l(3)neo15: l(3)neo15<1> (recessive) PMID:2830671
- Adf1: Adf1<le60> (embryonic stage, recessive) PMID:10939338; Adf1<k14805> (recessive) PMID:10471706; Adf1<04065> (recessive) PMID:10471706; 8 more
- l(3)89Br: l(3)89Br<1> (recessive) PMID:8807299
- l(1)31: l(1)31<31> (recessive)
- l(3)64Ab: l(3)64Ab<S137212> (recessive); l(3)64Ab<A10> (recessive); l(3)64Ab<unspecified> (recessive) PMID:7789770; 1 more
- l(2)SH0909: l(2)SH0909<SH0909> (recessive)
- l(2)38Eb: l(2)38Eb<27> (recessive) PMID:9649534; l(2)38Eb<63> (recessive) PMID:9649534; l(2)38Eb<54> (recessive) PMID:9649534; 1 more
- bi (bifid): bi<omb-282> (recessive) PMID:9367427; bi<omb-282> (recessive) PMID:10446270; bi<omb3-GAL4> (recessive) PMID:12324945; 13 more
- l(3)89Ce: l(3)89Ce<M258> (recessive); l(3)89Ce<ME21> (recessive); l(3)89Ce<ME15> (recessive)
- l(2)SH0675: l(2)SH0675<SH0675> (recessive)
- vib: vib<RM1> PMID:16431372; vib<j5A6> (embryonic stage, maternal effect) PMID:8978055; vib<MI00265> PMID:25824290; 13 more
- S(CycE[JP])43S1: S(CycE<JP>)43S1<43S1> (recessive) PMID:15454540
- trol: trol<10> (recessive) PMID:4624778; trol<10> (recessive) PMID:4631596; trol<23> (recessive) PMID:4631596; 127 more
- E(w[a])829: E(w<a>)829<E829> (recessive) PMID:1849643
- l(2)SH2113: l(2)SH2113<SH2113> (recessive)
- l(1)L13: l(1)L13<1> (recessive)
- l(2)SH0540: l(2)SH0540<SH0540> (recessive)
- GatB: GatB<3627> (recessive); GatB<1117> (recessive)
- tyn: tyn<G0259> (recessive); tyn<PG38> (recessive) PMID:11744370; tyn<PG38> PMID:20152178
- l(1)14Ad: l(1)14Ad<EM60> (recessive) PMID:8943042; l(1)14Ad<EM60> (recessive)
- DCTN6-p27: DCTN6-p27<1> (recessive) PMID:826448; DCTN6-p27<4> (recessive) PMID:8176361; DCTN6-p27<5> (recessive) PMID:8176361; 1 more
- l(2)SH0998: l(2)SH0998<SH0998> (recessive)
- fliI: fliI<18> (germline clone, maternal effect, recessive) PMID:2499511; fliI<14> (recessive) PMID:6408464; fliI<14> (recessive); 16 more
- 2L0419: 2L0419<2L0419> (recessive) PMID:17603107
- l(2)45An: l(2)45An<1> (recessive) PMID:11973305
- l(1)54: l(1)54<MR> (recessive) PMID:6815525
- wds: wds<j25> (recessive) PMID:4624778; wds<j25> (recessive) PMID:17246119; wds<1> (recessive, heat sensitive) PMID:4631596; 42 more
- Tace: Tace<19> PMID:36476876; Tace<17> PMID:36476876
- l(1)J67.3 (lethal (1) J67.3): l(1)J67.3<J67.3> (recessive) PMID:1379333
- l(1)1EFf: l(1)1EFf<3>
- l(3)S132703: l(3)S132703<S132703> (recessive)
- E(spl)m8-HLH::hry: E(spl)m8-HLH::hry<OrW.2> (female) PMID:8524259; E(spl)m8-HLH::hry<bHLH> (female) PMID:8524259; E(spl)m8-HLH::hry<HLH> (female) PMID:8524259; 3 more
- Pif1: Pif1<167> (maternal effect, non-rescuable maternal effect) PMID:31537623
- l(3)SH145: l(3)SH145<SH145> (recessive)
- l(2)31Db (lethal (2) 31Db): l(2)31Db<unspecified> (recessive) PMID:8514131
- l(2)24EFc: l(2)24EFc<4> (recessive); l(2)24EFc<7> (recessive); l(2)24EFc<18> (recessive); 19 more
- f: f<PL110> (recessive) PMID:11744370; f<G> (recessive); f<Ee3> (male) PMID:7513798
- l(3)S079311b: l(3)S079311b<S079311b> (recessive)
- Gem3: Gem3<rL562> (recessive); Gem3<rL562> (recessive) PMID:10471706; Gem3<rL562> (recessive) PMID:19023405; 1 more
- dpn: dpn<7> (recessive) PMID:8601486; dpn<1> (recessive) PMID:1525829; dpn<8> (recessive) PMID:8601486; 1 more
- Pngl: Pngl<PL> (cold sensitive) PMID:29735526
- l(1)19Ed: l(1)19Ed<2> (germline clone, recessive) PMID:2499512; l(1)19Ed<18> (germline clone, recessive) PMID:2499511; l(1)19Ed<18> (larval stage, recessive) PMID:2499511; 7 more
- Rip11: Rip11<PL72> (recessive) PMID:11744370; Rip11<G0434b> (recessive); Rip11<G0070> (recessive); 20 more
- l(2)SH0220: l(2)SH0220<SH0220> (recessive)
- l(1)32: l(1)32<32> (recessive)
- l(3)L1042 (lethal (3) L1042): l(3)L1042<L1042> (recessive)
- l(1)G0151: l(1)G0151<G0151> (pupal stage); l(1)G0151<G0151> (recessive); l(1)G0151<G0151> (pharate adult stage)
- pinenut: pinenut<46.2> PMID:23450845; pinenut<43.1> PMID:23450845
- l(2)45Ap: l(2)45Ap<2> (recessive) PMID:11973305; l(2)45Ap<4> (recessive) PMID:11973305; l(2)45Ap<3> (recessive) PMID:11973305; 1 more
- e(y)3: e(y)3<G0409> (pharate adult stage); e(y)3<G0409> (recessive); e(y)3<EMSl>; 6 more
- mesB: mesB<5>; mesB<4>; mesB<6>
- l(1)10Fd: l(1)10Fd<6> (recessive) PMID:2499512; l(1)10Fd<10> (recessive) PMID:2499512
- l(2)k00909: l(2)k00909<k00909> (recessive)
- l(3)S003220 (lethal (3) S003220): l(3)S003220<S079709> (recessive) PMID:9409831; l(3)S003220<S079709> (recessive); l(3)S003220<S001604> (recessive) PMID:9409831; 4 more
- pdm2: pdm2<Δmiti.hs> (heat sensitive) PMID:8050358; pdm2<Δmiti.Hsp83> PMID:8050358
- l(1)MZ18: l(1)MZ18<1> (recessive)
- Xrp1: Xrp1<02515> (recessive) PMID:9584098; Xrp1<02515> (recessive) PMID:10471706
- l(2)SH1468: l(2)SH1468<SH1468> (recessive)
- Cow: Cow<5Δ> (somatic clone) PMID:25360738; Cow<5Δ> PMID:25360738
- l(2)SH1571: l(2)SH1571<SH1571> (recessive)
- Lg: Lg<1> (recessive)
- l(2)k07126: l(2)k07126<k07126> (recessive)
- l(2)53Da: l(2)53Da<k05207> (recessive) PMID:11782446
- l(2)SH0484: l(2)SH0484<SH0484> (recessive)
- l(1)G0020: l(1)G0020<G0020> (recessive)
- gfzf: gfzf<Su(Kpn)2> PMID:16143620; gfzf<r1> (recessive) PMID:17249041; gfzf<DC806> PMID:31101394; 7 more
- Stat92E: Stat92E<85C9> (embryonic stage, recessive) PMID:20501334; Stat92E<06346> (embryonic stage, recessive, rescuable maternal effect) PMID:8608595; Stat92E<85C9> (first instar larval stage, recessive) PMID:20501334; 8 more
- trh: trh<10512> (recessive) PMID:8557198; trh<ET> (recessive); trh<10512> (recessive) PMID:10471706
- l(2)k16514: l(2)k16514<k16514> (recessive) PMID:9491068
- PNUTS: PNUTS<CB04203> PMID:17194782
- l(2)NA: l(2)NA<unspecified> (recessive)
- l(3)89Bo: l(3)89Bo<1> (recessive) PMID:9601646
- l(2)SH1835: l(2)SH1835<SH1835> (recessive)
- l(3)Ax27: l(3)Ax27<Ax27> (recessive) PMID:9622575
- AspRS: AspRS<k16309> (recessive); AspRS<k04508> (recessive) PMID:10471706; AspRS<k04508> (recessive); 3 more
- l(3)S091904b: l(3)S091904b<S091904b> (recessive) PMID:9409831
- Fkbp14: Fkbp14<00734> (recessive); Fkbp14<00734> (recessive) PMID:10471706
- l(3)S101715b: l(3)S101715b<S101715b> (recessive) PMID:9409831
- hexe: hexe<77> (recessive) PMID:9283598
- Pym: Pym<SH1616> (recessive) PMID:24967911
- Mod(Prat:bw)3-1: Mod(Prat:bw)3-1<3-1> (recessive) PMID:12930749
- ado: adolescent<4P1> (recessive) PMID:2499512; adolescent<25D> (recessive) PMID:1551578; adolescent<4P1> (recessive) PMID:1551578
- l(2)SH0523: l(2)SH0523<SH0523> (recessive)
- l(1)10Bq (lethal (1) 10Bq): l(1)10Bq<HM10> (recessive) PMID:6408464
- l(2)SH1890: l(2)SH1890<SH1890> (recessive)
- tn: tn<1> (recessive)
- dib: dib<unspecified> (recessive) PMID:7789770; dib<B17> (recessive)
- l(2)SH0642: l(2)SH0642<SH0642> (recessive)
- fs(3)A13: fs(3)A13<6-67> (maternal effect, recessive) PMID:4363796
- l(3)82EFb: l(3)82EFb<tsl5> (recessive, heat sensitive); l(3)82EFb<T22> (recessive); l(3)82EFb<C284> (recessive)
- gro: gro<E48> (neurogenic phenotype) PMID:3145200; gro<E48> PMID:1638995; gro<B48> PMID:1631102; 37 more
- l(2)SH0396: l(2)SH0396<SH0396> (recessive)
- l(3)S052318b: l(3)S052318b<S052318b> (recessive) PMID:9409831
- l(1)MZ11: l(1)MZ11<1> (recessive)
- unc: unc<9> (recessive) PMID:97511; unc<18> (recessive) PMID:2499511; unc<8> (recessive) PMID:97511; 6 more
- l(1)17Da: l(1)17Da<7-118> (recessive); l(1)17Da<12-83> (recessive)
- mbc (myoblast city): mbc<CB04603> PMID:17194782; mbc<4.25> (recessive) PMID:9808621; mbc<1.63> (recessive) PMID:9808621; 2 more
- l(3)S064316b: l(3)S064316b<S064316b> (recessive)
- l(2)SH2238: l(2)SH2238<SH2238> (recessive)
- Taf4: Taf4<S-117> (recessive) PMID:8722784; Taf4<AG456> (recessive) PMID:10655223; Taf4<I53> (recessive) PMID:10655223; 5 more
- Thor: Thor<06270> (recessive)
- l(2)SH0303: l(2)SH0303<SH0303> (recessive)
- Mcm6: Mcm6<2> (recessive) PMID:11854416; Mcm6<3> (recessive) PMID:11854416; Mcm6<unspecified> (recessive) PMID:11854416; 2 more
- l(3)77CDa: l(3)77CDa<F8> (recessive) PMID:10581285; l(3)77CDa<J5> (recessive) PMID:10581285; l(3)77CDa<J4> (recessive) PMID:10581285; 2 more
- Pex10: Pex10<MI04076> PMID:25824290; Pex10<MI04076-GFSTF.0> PMID:25824290
- l(3)68Aa: l(3)68Aa<8> (recessive) PMID:3082712; l(3)68Aa<9> (recessive) PMID:3082712; l(3)68Aa<6> (recessive) PMID:3082712; 1 more
- l(2)37CDd: l(2)37CDd<E2> (recessive) PMID:826448
- l(2)44Fp: l(2)44Fp<6> (recessive) PMID:11973305; l(2)44Fp<4> (recessive) PMID:11973305; l(2)44Fp<7> (recessive) PMID:11973305; 5 more
- ci: ci<Ce-2> (recessive) PMID:8177220; ci<Drv> (recessive); ci<Ce-2> (recessive) PMID:3666312; 17 more
- l(2)37Ad: l(2)37Ad<02660b> (recessive); l(2)37Ad<02660b> (recessive) PMID:10471706
- l(2)51Dc: l(2)51Dc<lJ2> PMID:2249762
- RhoGAP68F: RhoGAP68F<EY05896> (embryonic stage, maternal effect) PMID:16609869; RhoGAP68F<EY05896> (embryonic stage) PMID:16609869
- l(3)SH001: l(3)SH001<SH001> (recessive)
- l(3)psg26: l(3)psg26<psg26> (recessive) PMID:24170736
- l(2)PC4-427: l(2)PC4-427<427> (recessive)
- Bap170 (Brahma associated protein 170kD): Bap170<G5986> (female limited, recessive) PMID:18299390
- CkIIalpha: CkIIα<Tik> (recessive) PMID:12447397; CkIIα<TikR> (recessive) PMID:12447397
- Dab: Dab<2>
- AP-2sigma: AP-2σ<ang-5> PMID:26920756; AP-2σ<ang-7> PMID:26920756; AP-2σ<ang-2> PMID:26920756
- l(2)SH0147: l(2)SH0147<SH0147> (recessive)
- 2L4081: 2L4081<2L4081> (recessive) PMID:17603107
- 2L3937: 2L3937<2L3937> (recessive) PMID:17603107
- l(3)S003405: l(3)S003405<S003405> (recessive)
- l(3)S138102: l(3)S138102<S138102> (recessive) PMID:9409831
- l(2)SH2114: l(2)SH2114<SH2114> (recessive)
- 2L3081: 2L3081<2L3081> (recessive) PMID:17603108
- l(3)63Ec: l(3)63Ec<L5> (recessive) PMID:8565840; l(3)63Ec<L1> (recessive) PMID:8565840; l(3)63Ec<F15> (recessive) PMID:7789770; 1 more
- l(1)K6: l(1)K6<1> (recessive)
- gl(2R)62-37 (gl(2R)62-37): gl(2R)62-37<2R-62-37> (recessive); gl(2R)62-37<2R-62-37> (embryonic stage, germline clone, non-rescuable maternal effect, recessive)
- lola: lola<4D4> (recessive) PMID:8050351; lola<ORE50> PMID:37735176; lola<S472> (recessive) PMID:22192913; 49 more
- l(2)46Ej: l(2)46Ej<unspecified> PMID:11810242
- Pdi: Pdi<CA06526> PMID:17194782; Pdi<j2A2> (recessive) PMID:10471706; Pdi<j2A2> (recessive)
- l(2)IR24: l(2)IR24<IR24> (recessive) PMID:9223313
- l(1)16: l(1)16<16> (recessive); l(1)16<25> (recessive)
- l(2)PC4-B: l(2)PC4-B<378> (recessive); l(2)PC4-B<124> (recessive); l(2)PC4-B<399> (recessive); 2 more
- rost: rost<30A> (recessive) PMID:8817453; rost<30A> (recessive) PMID:9230076
- Scn: Scn<1> (recessive)
- l(3)B55: l(3)B55<B55> (recessive) PMID:16749923
- l(2)SH0226: l(2)SH0226<SH0226> (recessive)
- Pgk: Pgk<AD11> PMID:8001779; Pgk<AD11> PMID:8100740; Pgk<AD13> PMID:8100740; 3 more
- l(1)10Br: l(1)10Br<HM12> (recessive) PMID:6408464
- Parg: Parg<27.1> (pupal stage) PMID:16219773
- Eip74EF (Ecdysone-induced protein 74EF): Eip74EF<neo24> (recessive) PMID:8582609; Eip74EF<neo24> (recessive) PMID:2830671; Eip74EF<neo24> (recessive) PMID:10471706; 1 more
- Df31: Df31<k05815> (recessive); Df31<k05501b> (recessive) PMID:10471706; Df31<k05815> (recessive) PMID:10471706
- l(3)L4111: l(3)L4111<L4111> (recessive); l(3)L4111<L4111> (recessive) PMID:10471706
- l(2)35De: l(2)35De<1> (recessive); l(2)35De<unspecified> (recessive) PMID:2123463; l(2)35De<1> (recessive) PMID:2123463
- Rbcn-3B (Rabconnectin-3B): Rbcn-3B<FK39> (recessive) PMID:19758563
- mus101: mus101<ts1> (heat sensitive) PMID:3928429; mus101<ts1> (heat sensitive) PMID:11014818; mus101<lcd> (recessive) PMID:11014818
- l(2)SH0980: l(2)SH0980<SH0980> (recessive)
- Mcm2 (Minichromosome maintenance 2): Mcm2<rL074> (recessive) PMID:7622035; Mcm2<rL074> (recessive) PMID:10471706; Mcm2<rL074> (recessive) PMID:8798144
- l(2)k10012 (lethal (2) k10012): l(2)k10012<k10012> (recessive)
- l(1)G0213: l(1)G0213<G0213> (recessive)
- Ptp61F: Ptp61F<4-10> PMID:24752400
- bleb: bleb<2> (recessive) PMID:16415365; bleb<1> (recessive) PMID:16415365
- fs(1)M3: fs(1)M3<1901> (maternal effect) PMID:2123163; fs(1)M3<12-1365> (maternal effect); fs(1)M3<12-333> (maternal effect); 3 more
- l(2)k09834: l(2)k09834<k09834> (recessive) PMID:10471706
- E(w[a])818: E(w<a>)818<E818> (recessive) PMID:1849643
- l(1)5P4: l(1)5P4<1> (recessive) PMID:2499512
- Coprox: Coprox<k11018> (recessive); Coprox<k11018> (recessive) PMID:10471706; Coprox<k10617> (recessive); 2 more
- l(1)ESHS42: l(1)ESHS42<1> (recessive) PMID:3923338
- GluRIID: GluRIID<P5> (recessive) PMID:15788777; GluRIID<e01443> (recessive) PMID:15788778; GluRIID<P2> (recessive) PMID:15788777
- l(3)S081003: l(3)S081003<S081003> (recessive); l(3)S081003<S081003> (recessive) PMID:9409831; l(3)S081003<S145911> (recessive); 14 more
- l(2)SH1104: l(2)SH1104<SH1104> (recessive)
- l(2)k10001: l(2)k10001<k10001> (recessive); l(2)k10001<k10001> PMID:11698403
- SG46: SG46<SG46> (recessive) PMID:19948010
- abs: abs<E2> (pharate adult stage) PMID:10704843; abs<14B> (recessive, heat sensitive) PMID:10607561; abs<E2> (larval stage, heat sensitive) PMID:10704843; 13 more
- Trl: Trl<R85> (germline clone) PMID:15063171; Trl<ND938> (recessive) PMID:22192913; Trl<13C> (maternal effect, recessive) PMID:8620838; 13 more
- cdi: cdi<07013> (embryonic stage, rescuable maternal effect) PMID:8978055; cdi<07013> (larval stage, recessive) PMID:8978055; cdi<07013> (recessive) PMID:10471706; 1 more
- l(3)77CDl: l(3)77CDl<P3> (recessive) PMID:10581285
- Sumo: Sumo<ex77> PMID:22699913; Sumo<ex77> (somatic clone) PMID:22699913; Sumo<04841> (recessive); 11 more
- l(2)k15206: l(2)k15206<k15206> (recessive)
- l(1)20: l(1)20<20> (recessive)
- l(1)9e3-21: l(1)9e3-21<9e3-21> (recessive)
- l(3)j13E7: l(3)j13E7<j13E7> (recessive)
- ken (ken and barbie): ken<03907> (recessive) PMID:9584098; ken<02970> (recessive) PMID:10471706; ken<02970> (recessive) PMID:9584098; 7 more
- l(3)c00014: l(3)c00014<c00014> (recessive) PMID:14981521
- Pcf11: Pcf11<k08015> (recessive); Pcf11<k08015> (recessive) PMID:10471706; Pcf11<EMS2> (recessive) PMID:9747711; 1 more
- E(To)4: E(To)4<4> (recessive) PMID:11454766
- l(2)SH2279: l(2)SH2279<SH2279> (recessive)
- l(3)96Bd: l(3)96Bd<1> (recessive)
- l(1)11Ae: l(1)11Ae<10> PMID:6479445; l(1)11Ae<1> (recessive) PMID:3106148; l(1)11Ae<1> (recessive) PMID:2499512
- Nop60B: Nop60B<2> (recessive) PMID:9829824; Nop60B<k06308> (recessive) PMID:10471706; Nop60B<k05318> (recessive) PMID:10471706; 2 more
- l(2)SH1856: l(2)SH1856<SH1856> (recessive)
- l(2)PC4-G (lethal (2) PC4-G): l(2)PC4-G<223> (recessive)
- l(3)84Fh: l(3)84Fh<1> PMID:1901816
- l(2)k06416: l(2)k06416<k06416> (recessive)
- over-easy: over-easy<71-36> (recessive) PMID:12930750; over-easy<63-5> (recessive) PMID:12930750; over-easy<18-12> (recessive) PMID:12930750
- 5-HT2A: 5-HT2A<C1644> (recessive); 5-HT2A<a.Y32.hs> (heat sensitive) PMID:10495273; 5-HT2A<C1644> (first instar larval stage, recessive) PMID:17366631; 2 more
- l(3)68Ac: l(3)68Ac<2> (recessive) PMID:3082712
- l(3)95Ba: l(3)95Ba<l6.3> (recessive)
- l(3)S147114: l(3)S147114<S147506> (recessive) PMID:9409831; l(3)S147114<S147114> (recessive) PMID:9409831
- l(3)S060313: l(3)S060313<S001813> (recessive); l(3)S060313<S060313> (recessive); l(3)S001813<S001813> PMID:16143620
- l(2)SH1989: l(2)SH1989<SH1989> (recessive)
- l(2)46Cl: l(2)46Cl<68-11> (recessive) PMID:7729689
- l(3)S027614b: l(3)S027614b<S027614b> (recessive) PMID:9409831
- l(1)12Da: l(1)12Da<PL25> (recessive) PMID:11744370
- l(2)k05104: l(2)k05104<k05104> (recessive)
- l(2)SH0127: l(2)SH0127<SH0127> (recessive)
- l(1)5Da: l(1)5Da<4-54> (recessive); l(1)5Da<14-92> (recessive)
- l(3)SzB87Da: l(3)SzB87Da<S009805c> (recessive) PMID:9409831
- fz: fz<21> PMID:30341100; fz<23> PMID:30341100
- l(1)VA624: l(1)VA624<1> (recessive) PMID:2499512
- l(2)k11325: l(2)k11325<k11325> (recessive)
- l(3)93Ea: l(3)93Ea<3> (recessive) PMID:1655566
- east: east<hop-1> PMID:10806477; east<hop-1> PMID:12665554; east<G0500> (recessive); 12 more
- l(3)S009647: l(3)S009647<S009647> (recessive) PMID:9409831
- retn: retn<05096> (recessive) PMID:10471706; retn<05096> (recessive) PMID:8798144; retn<B142> (recessive) PMID:10655223; 4 more
- hry::sna: hry::sna<hb.PJ> (female) PMID:9367988
- l(2)SH0141: l(2)SH0141<SH0141> (recessive)
- l(3)ML72: l(3)ML72<ML72> (recessive) PMID:16749923
- l(2)SH0857: l(2)SH0857<SH0857> (recessive)
- l(2)DB2: l(2)DB2<1> (recessive) PMID:11668674
- l(1)adl3: l(1)adl3<ts1> (heat sensitive) PMID:17246331
- l(3)S090609: l(3)S090609<S090609> (recessive); l(3)S090609<S090609> (recessive) PMID:9409831
- Mod(var)1044: Mod(var)1044<1044> (recessive) PMID:11901117
- form3: form3<Em41> (recessive) PMID:15385168; form3<Em31> (recessive) PMID:15385168
- sdp: sdp<1> (recessive)
- l(3)S026115b: l(3)S026115b<S026115b> (recessive); l(3)S026115b<S026115b> (recessive) PMID:9409831
- l(1)7Eb (lethal (1) 7Eb): l(1)7Eb<5> PMID:6479445; l(1)7Eb<7> (recessive); l(1)7Eb<5> (recessive) PMID:2499512
- fs(1)M43 (female sterile (1) M43): fs(1)M43<1> (recessive)
- CG17841: CG17841<PL94> (recessive) PMID:11744370
- l(2)Q39: l(2)Q39<Q39> (recessive) PMID:10581287
- 2L2828: 2L2828<2L2828> (recessive) PMID:17603108
- l(2)SH0136: l(2)SH0136<SH0136> (recessive)
- l(1)7Fg: l(1)7Fg<24:52B2> (recessive) PMID:3923338
- l(1)1070: l(1)1070<1070> (recessive) PMID:9584125
- l(3)S080503: l(3)S080503<S080503> (recessive) PMID:9409831
- l(3)L2100: l(3)L2100<L2100> (recessive); l(3)L2100<L2100> (recessive) PMID:10471706
- l(1)291-95: l(1)291-95<1> (recessive) PMID:17246887
- chinmo (Chronologically inappropriate morphogenesis): chinmo<KG05386> PMID:25453558; chinmo<k14521a> (recessive); chinmo<M33> (recessive); 5 more
- asp: asp<1> (maternal effect, recessive) PMID:9648737; asp<E3> (maternal effect, recessive) PMID:2283359; asp<L18> (maternal effect, recessive) PMID:2283359; 7 more
- l(2)SH1677: l(2)SH1677<SH1677> (recessive)
- snRNA:U1:21D (small nuclear RNA U1 at 21D): snRNA:U1:21D<3G> (recessive) PMID:7828820
- Fhos: Fhos<01629> (recessive); Fhos<01629> (recessive) PMID:10471706
- l(1)G0132: l(1)G0132<G0132> (recessive)
- l(3)S071501: l(3)S071501<S071501> (recessive) PMID:9409831; l(3)S071501<S071501> (recessive)
- Patronin: Patronin<k07433> PMID:32737445; Patronin<EY05252> PMID:32737445; Patronin<k07433> (recessive); 1 more
- Sb: Sb<Ebr623> (larval stage, recessive) PMID:14668390; Sb<Ebr20> (larval stage, recessive) PMID:14668390; Sb<Ebr536> (larval stage, recessive) PMID:14668390; 16 more
- l(3)S061301b: l(3)S061301b<S061301b> (recessive) PMID:9409831
- Ykt6: Ykt6<G0155> (recessive)
- l(2)SH0702: l(2)SH0702<SH0702> (recessive)
- flw: flw<XE55B> PMID:23936219; flw<XE55D> PMID:23936219; flw<XE55C> PMID:23936219; 12 more
- l(3)neo9: l(3)neo9<1> (recessive) PMID:2830671
- l(2)k07020: l(2)k07020<k07020> (recessive) PMID:9491068
- l(3)j13C8: l(3)j13C8<j13C8> (recessive); l(3)j13C8<j13C8> (recessive) PMID:10471706
- l(3)82CDe: l(3)82CDe<l11> (recessive); l(3)82CDe<T13> (recessive, heat sensitive); l(3)82CDe<l10> (recessive); 1 more
- CG11836: CG11836<f02631> (recessive)
- l(3)96Ac: l(3)96Ac<291.6> (recessive) PMID:8889525
- l(1)1Bk: l(1)1Bk<3> (recessive) PMID:2503417; l(1)1Bk<2> (recessive) PMID:6408464
- l(2)k14517: l(2)k14517<k14517> (recessive) PMID:10471706; l(2)k14517<k14517> (recessive)
- l(3)S073006: l(3)S073006<S073006> (recessive) PMID:9409831
- l(3)S125801b: l(3)S125801b<S125801b> (recessive)
- Mbs: Mbs<CB02150> PMID:17194782; Mbs<03802> (germline clone, maternal effect) PMID:12505998; Mbs<P2r31> (pupal stage, recessive) PMID:11874917; 14 more
- mr: mr<4> (recessive) PMID:9342047; mr<5> (recessive) PMID:9342047
- Med: Med<4> (recessive) PMID:9521913; Med<3> (recessive); Med<2> (recessive); 5 more
- l(3)S049009b: l(3)S049009b<S049009b> (recessive) PMID:9409831
- l(3)S101206b (lethal (3) S101206b): l(3)S101206b<S101206b> (recessive)
- Pigmentless (Pigmentless): Pigmentless<1> (recessive)
- l(1)19Fe: l(1)19Fe<1> (recessive) PMID:97511; l(1)19Fe<5> (recessive) PMID:97511; l(1)19Fe<6> (recessive) PMID:97511; 1 more
- Rpn9: Rpn9<S071806b> (recessive)
- l(3)S041706: l(3)S041706<S041706> (recessive) PMID:9409831; l(3)S041706<S041706> (recessive)
- l(1)ESHS8: l(1)ESHS8<1> (recessive) PMID:3923338
- l(2)k07118b: l(2)k07118b<k07118b> (recessive); l(2)k07118b<k07118b> (recessive) PMID:10471706; l(2)k07118b<k07118b> (recessive) PMID:12223401
- Caf1-55: Caf1-55<short> (second instar larval stage) PMID:21490066; Caf1-55<med> (second instar larval stage) PMID:21490066; Caf1-55<short> (first instar larval stage) PMID:21490066; 1 more
- Vsx1: Vsx1<A23> PMID:18723351; Vsx1<GE8147> PMID:18723351
- l(1)7Cf (lethal (1) 7Cf): l(1)7Cf<1> (germline clone, maternal effect, neurogenic phenotype, recessive) PMID:2499512; l(1)7Cf<1> (larval stage, recessive) PMID:2499512
- l(3)S023825: l(3)S023825<S029120> (pupal stage, recessive); l(3)S023825<S061002b> (recessive) PMID:9409831; l(3)S023825<S061002b> (recessive); 10 more
- Ttc7: Ttc7<k15603> (recessive) PMID:10471706; Ttc7<k14710> (recessive); Ttc7<k15603> (recessive); 2 more
- l(2)DTS100: l(2)DTS100<1> (heat sensitive) PMID:3089869; l(2)DTS100<1> (dominant, heat sensitive)
